Organism: Homo sapiens
Source: CellMarker 2.0
Tissue: Bone marrow
Condition: normal

Marker genes (18):
- CD34 (CD34 molecule): company (PMID )
- CXCR4 (C-X-C motif chemokine receptor 4): company (PMID )
- FLT1 (fms related receptor tyrosine kinase 1): company (PMID )
- KIT (KIT proto-oncogene, receptor tyrosine kinase): reported as CD117; company (PMID )
- MCAM (melanoma cell adhesion molecule): reported as CD146; company (PMID )
- PECAM1 (platelet and endothelial cell adhesion molecule 1): reported as CD31; company (PMID ); experiment (PMID 12459053); review (PMID 32485263)
- PLVAP (plasmalemma vesicle associated protein): company (PMID )
- S1PR1 (sphingosine-1-phosphate receptor 1): reported as EDG1; company (PMID )
- S1PR2 (sphingosine-1-phosphate receptor 2): reported as EDG5; company (PMID )
- S1PR3 (sphingosine-1-phosphate receptor 3): reported as EDG3; company (PMID )
- S1PR4 (sphingosine-1-phosphate receptor 4): reported as EDG6; company (PMID )
- S1PR5 (sphingosine-1-phosphate receptor 5): reported as EDG8; company (PMID )
- SELE (selectin E): reported as CD62E; company (PMID )
- SELP (selectin P): reported as CD62P; company (PMID )
- TEK (TEK receptor tyrosine kinase): reported as TIE-2; company (PMID )
- VCAM1 (vascular cell adhesion molecule 1): reported as CD106; company (PMID )
- VE-Cadherin: company (PMID )
- VEGFR-2: company (PMID )

Cell type: Endothelial cell, Bone marrow
Cell Ontology: CL:0000115
Papers: Systematic analysis of reportedly distinct populations of multipotent bone marrow-derived stem cells reveals a lack of distinction. Tissue engineering 2002 (PMID 12459053) | CD4 + and CD8 + cytotoxic T lymphocytes may induce mesenchymal cell apoptosis in IgG 8-related disease. The Journal of allergy and clinical immunology 2020 (PMID 32485263)
